Phenotype: Hemoglobinuria
Organism: Homo sapiens
Source: Human Phenotype Ontology gene annotations
The presence of free hemoglobin in the urine.
Identifier: HP:0003641
Synonyms: Haemoglobin in urine; Hemoglobin in urine
Parent terms: is a Abnormal urine metabolite level
Child terms with annotated genes: Paroxysmal nocturnal hemoglobinuria (3)

Genes with this phenotype in their diseases (10):
- ALDOA (aldolase, fructose-bisphosphate A): glycogen storage disease due to aldolase A deficiency (OMIM:611881, 1/1)
- CASK (calcium/calmodulin dependent serine protein kinase): anemia, nonspherocytic hemolytic, due to G6PD deficiency (OMIM:300908)
- CD46 (CD46 molecule): HELLP syndrome (ORPHA:244242, occasional)
- CFH (complement factor H): HELLP syndrome (ORPHA:244242, occasional)
- CFI (complement factor I): HELLP syndrome (ORPHA:244242, occasional)
- G6PD (glucose-6-phosphate dehydrogenase): anemia, nonspherocytic hemolytic, due to G6PD deficiency (OMIM:300908)
- HELLPAR (HELLP associated long non-coding RNA): HELLP syndrome (ORPHA:244242, occasional)
- NT5C3A (5'-nucleotidase, cytosolic IIIA): hemolytic anemia due to pyrimidine 5' nucleotidase deficiency (OMIM:266120, 1/4)
- PIEZO1 (piezo type mechanosensitive ion channel component 1 (Er blood group)): dehydrated hereditary stomatocytosis with or without pseudohyperkalemia and/or perinatal edema (OMIM:194380, occasional)
- PIGA (phosphatidylinositol glycan anchor biosynthesis class A): Paroxysmal nocturnal hemoglobinuria (ORPHA:447, very frequent)

Genes in whose patients this phenotype was looked for and not seen (1):
- ITPR3 (inositol 1,4,5-trisphosphate receptor type 3): immunodeficiency 133 (OMIM:621254, 0/1)

Further genes annotated to more specific terms (2):
- CD59 (CD59 molecule (CD59 blood group))
- PIGT (phosphatidylinositol glycan anchor biosynthesis class T)
